Organism: Homo sapiens
Source: Harmonizome dataset HMDB Metabolites of Enzymes
Set type: metabolite
Association: protein-metabolite associations by manual literature curation
Measurement: association by literature curation

Genes (77):
- LRAT (lecithin retinol acyltransferase)
- PLD1 (phospholipase D1)
- LYPLA2 (lysophospholipase 2)
- PLA2G4E (phospholipase A2 group IVE)
- CHPT1 (choline phosphotransferase 1)
- PEBP1 (phosphatidylethanolamine binding protein 1)
- PCYT1A (phosphate cytidylyltransferase 1A, choline)
- PCYT1B (phosphate cytidylyltransferase 1B, choline)
- PLA2G2D (phospholipase A2 group IID)
- ATP8A1 (ATPase phospholipid transporting 8A1)
- ATP8B1 (ATPase phospholipid transporting 8B1)
- PLSCR2 (phospholipid scramblase 2)
- PLA2G4A (phospholipase A2 group IVA)
- MOGAT2 (monoacylglycerol O-acyltransferase 2)
- PLCD3 (phospholipase C delta 3)
- CEPT1 (choline/ethanolamine phosphotransferase 1)
- PLB1 (phospholipase B1)
- ATP8B2 (ATPase phospholipid transporting 8B2)
- PLA2G1B (phospholipase A2 group IB)
- PLSCR4 (phospholipid scramblase 4)
- PLA2G4B (phospholipase A2 group IVB)
- PLSCR1 (phospholipid scramblase 1)
- PLA2G2E (phospholipase A2 group IIE)
- PLD4 (phospholipase D family member 4)
- PLA2G2F (phospholipase A2 group IIF)
- ATP8B3 (ATPase phospholipid transporting 8B3)
- PITPNM3 (PITPNM family member 3)
- PCTP (phosphatidylcholine transfer protein)
- PEMT (phosphatidylethanolamine N-methyltransferase)
- PTDSS1 (phosphatidylserine synthase 1)
- PNPLA6 (patatin like domain 6, lysophospholipase)
- PLA2G4F (phospholipase A2 group IVF)
- PLA2G4D (phospholipase A2 group IVD)
- LPCAT3 (lysophosphatidylcholine acyltransferase 3)
- PLA2G10 (phospholipase A2 group X)
- PLSCR3 (phospholipid scramblase 3)
- PLA2G3 (phospholipase A2 group III)
- PITPNM2 (phosphatidylinositol transfer protein membrane associated 2)
- PITPNB (phosphatidylinositol transfer protein beta)
- LPCAT1 (lysophosphatidylcholine acyltransferase 1)
- PITPNA (phosphatidylinositol transfer protein alpha)
- LYPLA1 (lysophospholipase 1)
- ATP11C (ATPase phospholipid transporting 11C (ATP11C blood group))
- SGMS2 (sphingomyelin synthase 2)
- PEBP4 (phosphatidylethanolamine binding protein 4)
- ATP11A (ATPase phospholipid transporting 11A)
- SGMS1 (sphingomyelin synthase 1)
- PLA2G2A (phospholipase A2 group IIA)
- ATP10B (ATPase phospholipid transporting 10B (putative))
- PLA2G2C (phospholipase A2 group IIC)
- ATP8A2 (ATPase phospholipid transporting 8A2)
- APOA5 (apolipoprotein A5)
- LPCAT2 (lysophosphatidylcholine acyltransferase 2)
- PLD6 (phospholipase D family member 6)
- ATP9A (ATPase phospholipid transporting 9A)
- ATP11B (ATPase phospholipid transporting 11B (putative))
- ATP10A (ATPase phospholipid transporting 10A (putative))
- PLD3 (phospholipase D family member 3)
- PLA2G6 (phospholipase A2 group VI)
- PLD2 (phospholipase D2)
- PLA2G5 (phospholipase A2 group V)
- CLC (Charcot-Leyden crystal galectin)
- LCAT (lecithin-cholesterol acyltransferase)
- PLTP (phospholipid transfer protein)
- PLA2G12B (phospholipase A2 group XIIB)
- ATP10D (ATPase phospholipid transporting 10D (putative))
- ABCB4 (ATP binding cassette subfamily B member 4)
- ATP8B4 (ATPase phospholipid transporting 8B4 (putative))
- SCGB1A1 (secretoglobin family 1A member 1)
- PLA2G12A (phospholipase A2 group XIIA)
- PLA2G15 (phospholipase A2 group XV)
- BDH1 (3-hydroxybutyrate dehydrogenase 1)
- PITPNM1 (phosphatidylinositol transfer protein membrane associated 1)
- ARFGAP1 (ARF GTPase activating protein 1)
- CHKA (choline kinase alpha)
- PLSCR5 (phospholipid scramblase family member 5)
- PLA2G4C (phospholipase A2 group IVC)

Gene set: PC(20:2(11Z,14Z)/18:4(6Z,9Z,12Z,15Z))
Link: http://www.hmdb.ca/metabolites/HMDB08339
